# piRNA processing

Organism: Gallus gallus
Source: Gene Ontology annotations
Aspect: biological process
Evidence codes: IBA biological aspect of ancestor; IEA electronic annotation; ISS sequence or structural similarity

A process leading to the generation of a functional piRNA. piRNAs (Piwi-associated RNAs) are a class of 24- to 30-nucleotide RNAs derived from repeat or complex DNA sequence elements and processed by a Dicer-independent mechanism.

Genes annotated directly (4):
- GPAT2 (glycerol-3-phosphate acyltransferase 2, mitochondrial): involved in, IEA
- HENMT1 (HEN methyltransferase 1): involved in, ISS; IBA; IEA
- PNLDC1 (PARN like, ribonuclease domain containing 1): involved in, IEA
- TDRD9 (tudor domain containing 9): involved in, IEA

Genes annotated directly: involved in, IBA; IEA (5):
EXD1, TDRD1, MAEL, PLD6, FKBP6

Genes annotated directly: involved in, IBA (4):
- TDRD7 (tudor domain containing 7)
- LOC121107539 (tudor and KH domain containing)
- PIWIL1 (piwi like RNA-mediated gene silencing 1)
- TDRKH (tudor and KH domain containing)

Identifier: GO:0034587
Synonyms: piRNA biogenesis; PIWI-associated RNA biogenesis; PIWI-associated RNA processing
Parent terms: is a regulatory ncRNA processing
Child terms with annotated genes: primary piRNA processing (1)
